Gait
Homo sapiens, Enrichr library PhenGenI Association 2021

Set type: genes mapped to variants associated with a trait
Resource: https://www.ncbi.nlm.nih.gov/gap/phegeni

Genes (43):
GNAL, GABRA1, SLC8A1, RPL36AP10, LOC102724406, LOC392364, KIF14, RNA5SP93, TRY-GTA12-1, MAPK10, PHACTR1, GPHN, KLK2, RARB, INPP5A, SV2B, PTH2R, TRV-TAC4-1, CDH13, HLA-DPB1, RPL36AP40, SIM1, PTPRD, SNX7, UQCC2,
SNRPEP6, GHSR, TRS-ACT1-1, MANSC1, LINC01049, NFU1P2, ANO3, NCALD, RNA5SP117, HNRNPA1P57, EIF2S2P7, TNFSF10, MIR622, RPSAP40, LMO4, DGCR5, MORF4L1P2, PRKG1
